SP100 (SP100 nuclear body protein)
Homo sapiens, ChEA3 tissue library, innate immunity

Content: genes co-expressed with the factor in samples of this tissue

Co-expressed genes (300):
EPSTI1, XAF1, DTX3L, SP140L, PHF11, STAT2, RTCB, SP110, NMI, TRIM22, CASP10, STX17, PLSCR1, PARP9, DDX60, MX1, PARP14, MX2, UBE2L6, VRK2, PNPT1, IFIH1, CGAS, USP18, IFI44,
IFIT3, USP15, HERC5, HERC6, IFIT5, OAS1, CMPK2, DYNLT1, IFI35, LAP3, TAP1, SHFL, ACOT9, HESX1, TDRD7, NT5C3A, DHX58, OAS2, ZNFX1, XRN1, SERPINB9, PI4K2B, FBXO6, TRIM26, TRIM34,
PARP12, NCOA7, RBCK1, CASP4, RNF144B, BLZF1, TNFSF10, MASTL, TRIM5, IFI44L, IRF2, PSMA2, TRIM38, PTPN2, CASP7, SLFN12, HLA-F, SAMD9, CFLAR, CNP, IRF9, PML, IL15, RSAD2, RIGI,
RTP4, HLA-E, INTS12, IFIT1, DUSP5, APOL6, PRXL2C, LYSMD2, SERPINB1, TRIM14, CYLD, RNF114, C3orf38, DDX52, ZNF350, ISG20, RUBCN, TMEM62, TOX4, MCOLN2, PDGFRL, CMTR1, PSMA4, EIF2AK2, BAZ1A,
DDX60L, GTF2B, ANO7L1, MOV10, CD38, TNFSF13B, KIN, NDUFA9, CHRNB1, OAS3, EXOSC9, ZNF277, PRPF3, RAB29, TMEM268, SRP19, CTNNBL1, TRIM25, PABIR3, DDX59, SLFN5, TINF2, PCGF5, PARP10, TRANK1,
RNF19B, RNF213, TICAM2, TRADD, TENT2, TMEM106A, TMEM50A, FBXO7, SAMD9L, TRIM21, DCP1A, GSDMD, MICB, PPP3CC, IL15RA, STAT1, CARINH, HELZ2, CYRIA, RHOH, TOR1B, TLK2, APOL1, NAPA, RP11-75L1.2,
ATP10A, ZNF200, B2M, NFKB1, TMEM140, SWT1, IL7, BLVRA, TAP2, APOL2, USP25, OASL, PSMA3, HAPLN3, GPR132, EAF2, APOBEC3F, SLAMF7, ZNF267, N4BP2L1, RNF31, JAK2, IRF1, TRAF3IP2, GCH1,
IL10RA, STAT3, CCR7, SLC25A28, GTF2E2, ALG2, SEC61B, ERO1B, IFIT2, RP11-705C15.2, AIM2, BATF2, TANK, CCNC, PSMB8, RIPK1, IFT25, POLR3C, C21orf91, EHD4, MLKL, CREM, ETV7, WBP4, KCTD14,
STK17A, GNG5, RP11-686D22.3, CDC73, UBA7, VTI1A, PMAIP1, CMAHP, RMC1, ATF7IP2, C17orf67, BCL2A1, SAT1, TRAFD1, NOD1, PSME2, TEC, RP2, ABI1, FYTTD1, CLEC2D, MEFV, STAT4, BTN3A3, ARID5A,
RBM7, HDX, TNFAIP8, ZNG1B, GBP1P1, GBP2, PDE4B, APOBEC3G, PARP11, ZDHHC4P1, ZNF410, TBK1, HELB, RELA, BAG1, RBM43, N4BP1, TLDC2, TRMT44, MGAT2, TASL, GS1-114I9.3, ZC3HAV1, SLC38A5, SH2D3A,
MED17, GMPR, NUP62, SLC41A2, XBP1, ING3, RBM22, TLR7, CCDC200, RCSD1, SMU1, AC006978.6, UBE2F, MRPL32, UBE2Z, UBE2D3, FUT4, HBP1, GTPBP1, RNF149, RPS6KC1, GBP4, ERP44, ABTB2, B3GNT2,
MAP3K8, IL27, TNFAIP3, ZNF394, NSUN3, PLGRKT, FAM111A, PATL2, SYTL3, RP11-111K18.1, PTPN1, ZNRF2, MIER1, CR1L, RPL23AP1, SPPL2A, MYD88, IRAK4, ENY2, RHBDF2, CYREN, LYN, ADA, ITIH4, PLAGL1
